dry eye syndrome
Rattus norvegicus, Alliance of Genome Resources disease annotations

A lacrimal apparatus disease that is characterized by persistent irritation or burning of the coreneal surface.

Identifier: DOID:10140
Synonyms: dry eye disease; dry eye syndromes; tear film insufficiency
Parent terms: is a lacrimal apparatus disease
Child terms with annotated genes: Sjogren's syndrome (60); keratoconjunctivitis sicca (4)
Evidence codes: IDA direct assay; IEA electronic annotation

Associated genes (19):
- Il1b (interleukin 1 beta): implicated via orthology, IEA based on IL1B (Hsa)
- C3 (complement C3): marker via orthology, IEA based on C3 (Hsa)
- Tlr4 (toll-like receptor 4): marker via orthology, IEA based on TLR4 (Hsa)
- Sod1 (superoxide dismutase 1): implicated via orthology, IEA based on Sod1 (Mmu)
- Awat2 (acyl-CoA wax alcohol acyltransferase 2): implicated via orthology, IEA based on Awat2 (Mmu)
- Anxa1 (annexin A1): marker via orthology, IEA based on ANXA1 (Hsa)
- Pltp (phospholipid transfer protein): implicated via orthology, IEA based on Pltp (Mmu)
- Far2 (fatty acyl CoA reductase 2): implicated via orthology, IEA based on Far2 (Mmu)
- Il6 (interleukin 6): implicated via orthology, IEA based on IL6 (Hsa)
- Muc1 (mucin 1, cell surface associated): marker via orthology, IEA based on MUC1 (Hsa)
- Muc5ac (mucin 5AC, oligomeric mucus/gel-forming): implicated, IDA PMID:19415319 | marker via orthology, IEA based on MUC5AC (Hsa) | implicated via orthology, IEA based on MUC5AC (Hsa), Muc5ac (Mmu)
- Aqp5 (aquaporin 5): implicated via orthology, IEA based on Aqp5 (Mmu)
- Il10 (interleukin 10): marker via orthology, IEA based on IL10 (Hsa)
- Ccr5 (C-C motif chemokine receptor 5): marker via orthology, IEA based on CCR5 (Hsa)
- Il1rn (interleukin 1 receptor antagonist): marker via orthology, IEA based on IL1RN (Hsa)
- Muc16 (mucin 16, cell surface associated): marker via orthology, IEA based on MUC16 (Hsa)
- Calml5 (calmodulin-like 5): marker via orthology, IEA based on CALML5 (Hsa)
- Tlr2 (toll-like receptor 2): marker via orthology, IEA based on TLR2 (Hsa)
- Ccl4 (C-C motif chemokine ligand 4): marker via orthology, IEA based on CCL4 (Hsa)

Further genes annotated to more specific terms (55):
E2f1, Ifng, Maml1, Ca2, Tnfsf13b, Icam1, Il2, Stat4, Nefl, Map3k14, Vim, Cd40lg, Traf3ip2, Nfkbia, Rorc, Lta, Aire, Thbs1, Hmox1, RT1-Bb, Satb1, Il2ra, Txlna, Bdnf, Gdnf,
Bst2, Hnrnph1, Mmp9, RT1-Ba, Muc19, Ptpn22, Tgfb1, Reg1a, Ccr7, Tnf, Selp, Id3, Cast, St14, RT1-Db2, Pon1, Cyp1a1, Fas, Ca1, Apoe, RT1-B, Il23r, Cyp19a1, Il13, Il4,
Ctla4, Crp, RT1-Db1, Il18, Mmp3
